# 5-oxoprolinase (ATP-hydrolyzing) activity

Organism: Mus musculus
Source: Gene Ontology annotations
Aspect: molecular function
Evidence codes: IBA biological aspect of ancestor; IEA electronic annotation; ISS sequence or structural similarity

Catalysis of the reaction: 5-oxo-L-proline + ATP + 2 H2O = L-glutamate + ADP + 2 H+ + phosphate.

Genes annotated directly (1):
- Oplah (5-oxoprolinase (ATP-hydrolysing)): enables, IEA; ISS; IBA; ISS PMID:20349993

Identifier: GO:0017168
Parent terms: is a hydrolase activity, acting on carbon-nitrogen (but not peptide) bonds, in cyclic amides
